Organism: Xenopus laevis
Source: Alliance of Genome Resources disease annotations
Evidence codes: IEA electronic annotation

Associated genes (9):
- cav1.L (caveolin 1 L homeolog): implicated via orthology, IEA based on CAV1 (Hsa)
- cav1.S (caveolin 1 S homeolog): implicated via orthology, IEA based on CAV1 (Hsa)
- jak2.L (Janus kinase 2 (a protein tyrosine kinase) L homeolog): marker via orthology, IEA based on JAK2 (Hsa)
- jak2.S (Janus kinase 2 (a protein tyrosine kinase) S homeolog): marker via orthology, IEA based on JAK2 (Hsa)
- kdr.L (kinase insert domain receptor L homeolog): marker via orthology, IEA based on KDR (Hsa)
- kdr.S (kinase insert domain receptor S homeolog): marker via orthology, IEA based on KDR (Hsa)
- stat4.L (signal transducer and activator of transcription 4 L homeolog): implicated via orthology, IEA based on STAT4 (Hsa)
- tap2.L (transporter 2, ATP-binding cassette, sub-family B (MDR/TAP) L homeolog): implicated via orthology, IEA based on TAP2 (Hsa)
- top2a.L (DNA topoisomerase II alpha L homeolog): implicated via orthology, IEA based on TOP2A (Hsa)

Further genes annotated to more specific terms (3):
- cenpc.L (centromere protein C L homeolog)
- fbn1.L (fibrillin 1 L homeolog)
- fbn1.S (fibrillin 1 S homeolog)

Disease: limited scleroderma
The least progressive form of SYSTEMIC SCLERODERMA with skin thickening restricted to the face, neck and areas distal to the elbows and/or knees, sparing the trunk. The CREST SYNDROME is a form of limited scleroderma.
Identifier: DOID:1577
Synonyms: limited cutaneous systemic sclerosis; limited systemic scleroderma; limited systemic sclerodermas; limited systemic sclerosis
Parent terms: is a systemic scleroderma
Child terms with annotated genes: CREST syndrome (3)
